dopamine biosynthetic process from tyrosine
Danio rerio, Gene Ontology annotations

The chemical reactions and pathways resulting in the formation of dopamine (3,4-dihydroxyphenylethylamine) from L-tyrosine, via the metabolic precursor 3,4-dihydroxy-L-phenylalanine (L-dopa). Dopamine is a catecholamine neurotransmitter and a metabolic precursor of norepinephrine and epinephrine.

Identifier: GO:0006585
Synonyms: dopamine anabolism from tyrosine; dopamine formation from tyrosine; dopamine synthesis from tyrosine
Parent terms: is a dopamine biosynthetic process
Aspect: biological process
Evidence codes: IBA biological aspect of ancestor; IMP mutant phenotype

Genes annotated directly (2):
- th2 (tyrosine hydroxylase 2): involved in, IBA
- tyr (tyrosinase): acts upstream of or within, IMP PMID:15516923
